ALDH18A1-related de Barsy syndrome
Homo sapiens, GenCC gene-disease validity submissions

Identifier: MONDO:0009053

Genes (1):
- ALDH18A1 (aldehyde dehydrogenase 18 family member A1): moderate (autosomal recessive, Ambry Genetics); moderate (autosomal dominant, Ambry Genetics); strong (autosomal recessive, Genomics England PanelApp); strong (autosomal recessive, Labcorp Genetics (formerly Invitae)) PMID:21739576 PMID:22411858; 3 more
